ZNF317 (zinc finger protein 317)
Homo sapiens, ChEA3 tissue library, hematopoietic

Content: genes co-expressed with the factor in samples of this tissue

Co-expressed genes (300):
RP11-344A7.1 AC087163.3 OR11H4 BSX RP11-561C5.1 AC093899.3 BAGE5 IL6RP1 RP11-503I22.2 EML3 GPATCH3 RP11-662I13.1 REC114 AC138028.1 PRTN3 RP11-237P21.1 ZNF625-ZNF20 USP4 ARHGAP19 TOM1 FOXR2 BAHD1 PIGZ SEMA4B LRPAP1
CYCSP10 A3GALT2 RPL12P46 FGFR1 RPL23AP25 CDCA2 PDCL3P7 AC016629.7 ATR MTND2P32 KRT20 BRD3 NPAP1P4 RUSC2 GAPDHP38 RP11-235E17.5 PAFAH1B3 SERINC3 DGCR6L KLHL36 HNRNPCL4 AC009120.3 RP11-688H10.1 MRPL35P4 CLDN14
YWHAB CTAGE13P NDUFB4P5 H3P4 MTCYBP15 ENOSF1 GPI VBP1 RP11-56B16.2 AZIN1 CYCSP22 NECTIN1 NRIP3 VPS26B ZNRF2P2 CCDC125 MYBL2 FAM193A MAD2L1BP ASCL5 TM7SF3 BANP SMC4 ZNF318 RP11-651P23.2
SDR39U1 TBC1D22A ZNF593 CYCSP20 ARRDC1 SCAND1 UCHL3 PRR14 CTD-2410N18.1 SLC25A6P4 AC108868.3 OR2AH1P GABPB2 GAPDHP62 HROB OR8A1 SEPTIN7P5 LSM1P1 MTND2P18 PWWP2AP1 ECHS1 SAMD10 ZBED5 KATNAL2 CYCSP26
OTOP3 BNIP3P20 CTSA SLCO4A1 PTPMT1 NAIF1 RP11-476B13.2 BNIP3P1 GTF2IP4 RER1 KRT25 SRPK1 SULT1A3 CHIAP3 GCH1 NFRKB APOM RNASE10 RP11-479A21.1 AC007919.19 RP11-193I22.2 UBA52P7 ADGRF5P1 TOMM22P5 ANKRD28
OR6C7P GSTA3 MTCO1P11 RP1-206D15.5 RPS27P27 COG6 SSX7 CSF3R GAB2 AC068522.4 ARAF CTD-2315A10.1 CCDC167 CENPBD2P SYNGR1 RPL7P18 TRGJP1 RP3-382I10.3 PSMC1P8 RP11-137J7.3 RP11-727A23.1 WFDC9 CTD-2192J16.22 PIBF1 EIF1AD
PCSK1N TMUB2 PPP2R3C USP9YP3 DUSP11 RP11-22B23.2 PAM16 HIGD1AP17 CHTF18 DHPS RPS26P54 KATNA1 HNRNPCP3 AKR1C7P RP11-5A11.1 RP11-59H1.1 MBTPS2 SMARCA4 ZNF830 DPPA3P3 PHETA1 HMGN2P23 CYP4F30P RPL23AP21 SART3
LMF1 IVNS1ABP ZRANB1 SUDS3 PTPN12 ANKRD46 MOXD2P RAB11FIP3 RAD17 PPM1M SHD TMEM50A RP11-514P8.6 REDIC1 RP11-403E24.1 RP11-537I16.2 TIMM9P2 GGCX RP11-345J4.6 ARHGAP42P4 TCEA2 SPRED2 RAC1P5 CWF19L2 SLC25A5P7
RPS12P18 MID2 PLK3 PRPF8 CLDN19 CATIP RP11-551L14.7 HNRNPC TRAK1 RP11-802O23.4 BPNT2 RPLP2P1 AIFM1P1 AMD1 RP11-797J4.1 KRT73 RP11-644F5.15 COMMD7 CYCSP35 RPL23AP22 CTAGE10P TANK KIF20A GS1-531I17.2 CNOT1
EEF1E1 LEMD1 PGAM1P10 RPL23AP66 GOLGA6L2 IDH3A OGA DCTN1 ZNF317P1 NXNL1 AC091654.7 PHEX RPL23AP24 SLC25A29 ALDH3A1 C11orf21 GMNN FZD10 FANCA SLC7A6OS NUCLEOLINP1 RP11-635N19.2 ANKMY1 C20orf96 TRAPPC4
WFDC11 MAP2K7 PHPT1 GNGT1 RP11-209D20.2 AGO4 DIRAS3 CYB5R1 CCNH ME3 CLN8 ZNF692 SLC10A5P1 SLAMF9 AKIRIN1 CAPZA1 FBXO33 LRP5L AC114783.1 RARRES2P2 RP11-1396O13.1 EBLN2 RP4-620F22.3 CTAGE16P ELOBP2
ILF2 ELANE RP11-555H23.1 MTMR9 RFX7 PDE4DIPP1 LETM1 HMGN2P13 RP11-583F2.6 ANPEP SSX5 UGT1A10 SLMAP POLR2J MPC1L RP11-515C16.7 DEFB123 FAM90A27P YWHABP2 TTLL5 MRPL22 HNRNPA1P37 DPM3 RP11-379J13.1 RP11-463D19.2
